# leukoplakia

Organism: Homo sapiens
Source: Harmonizome dataset GeneRIF Biological Term Annotations
Set type: biological term
Association: gene-biological term associations from literature-supported statements describing functions of genes
Measurement: association by literature curation

Genes (45):
ALDH1A1 ATM BMI1 CCND1 CDK2AP1 CDK4 CDKN1B CDKN2A CKS1B CXCL11 CXCL12 CYP2E1 DEFA4 DEFB1 DEFB103B DEFB4A EGF EGFR ERBB2 ERCC2 EZH2 GSTM1 GSTT1 HMGA1 HMGA2
HNRNPK ITGB1 MCM2 MDM2 MKI67 MLH1 MMP2 MMP9 MSH2 NOS2 PPBP PRDM1 PROM1 S100A7 SMAD4 TIMP2 TNC TP53 TP53AIP1 XRCC1
